IRF3 (interferon regulatory factor 3)
Homo sapiens, ChEA3 tissue library, hematopoietic

Content: genes co-expressed with the factor in samples of this tissue

Co-expressed genes (300):
LHPP, ARHGEF1, VN1R51P, TMEM201, TUBB3P2, RP11-132E11.3, RP11-157L3.3, RP5-1004I9.2, AP002530.2, RP11-536C10.5, RP11-59E19.3, RP3-455E7.1, CCDC78, RP5-1051D14.2, SNRNP70, GOLGA2P3Y, RP11-289A15.1, RPL23AP90, OR7A1P, LENG8, SLC38A10, PARP10, CFAP144P2, ARHGAP45, GCSHP4,
KRT27, STAT6, TMEM259, SPPL2B, OR5D14, ANAPC2, RP11-102M11.1, ZYG11AP1, CYBC1, FOXB2, TYK2, LRCH4, HDAC10, CLCN7, SPRR1A, TP53I13, PPP1R12C, ZMIZ2, RPL13AP17, PLB1, ARHGAP4, RNF19BPY, KIFC2, MLLT6, FMO5,
NEURL4, RANP7, ACADVL, TMEM51, RP4-816N1.8, SUN2, SH2B1, USF2, MAPK8IP3, RGL2, ABHD17A, ACAP3, DPP7, KIAA2013, CARD9, CNN2P3, TELO2, INPPL1, INO80E, RASGRP2, CBLN2, NOP53, TSC22D4, TBC1D10C, PPP1R9B,
GSDMD, TLE5, TUBGCP6, ZNF316, CCDC88B, LMF2, GPT2, OR5AP1P, MYO15B, PFKL, ABCA7, GMIP, ST3GAL6, RASAL3, ZDHHC8, SYMPK, SYTL1, SIPA1, AC138969.4, TEPSIN, PBXIP1, NDOR1, CICP14, CSK, ATP13A1,
DGKZ, CLASRP, CORO1B, NUMA1, LIMD2, EPYC, SBF1, PITPNM1, CTB-60B18.10, WDR81, RHOT2, PKN1, ATG16L2, CORO1A, RAB40C, AP5Z1, POU5F1P3, MTND1P36, GRK2, USP20, PPP6R1, AC004911.2, FAM53B, PLXNB2, RAPGEF1,
SH3BP1, RGS14, MIB2, TCIRG1, CAPN15, WDTC1, RP11-490P13.2, TBC1D9B, U2AF2, CYBA, DDX39B, PNPLA2, MAN2C1, INTS1, PNPLA6, ATF6B, CYTH1, BAG6, BTBD2, PIEZO1, AKT1, CAPN1, ARHGAP33, TMC6, DPP9,
SEPTIN9, MAP3K11, ARAP1, KCNAB2, PILRB, ARHGEF18, GIGYF1, PRR12, SLC75A1, DCAF15, KRT18P58, CGB3, SFXN3, FLII, BAX, ASB9P1, CSPG4P3Y, PBX2, TNK2, CARS2, SH3GLB2, MGAT4B, MYO18A, CSPG4P4Y, UNC93B1,
PLCB2, DNM2, IZUMO4, KLK10, SUPT5H, P2RX2, PLXND1, TMEM102, MTCYBP8, ARFGAP1, GREP1, IQSEC3P1, SLC2A4RG, RP5-1108M17.5, AMDHD2, GSK3A, UMOD, USP19, DBNL, WASH5P, EHBP1L1, OSBPL5, PRAMEF8, IL22RA1, TLR9,
HGS, CEP131, CCT8L2, RAB5CP2, SUGP2, AC002069.6, CH17-118O6.4, RP11-31H15.2, RP11-263F14.3, NKX1-1, NMNAT1P5, YR211F11.2, DNAJB2, SPRR4, GAST, FRG2LP, CHPF2, HLA-B, ASS1P7, AC097463.1, OR4X1, CIRBP, RP11-536P16.4, RFPL4AP1, DOK2,
SPMAP2, BAHCC1, IGLVVI-25-1, GAS2L1P1, RP11-54P19.1, OR51A2, HLA-A, OR2V2, ABHD16B, MEMO1P4, BCL9P1, ELSPBP1, RP11-536P16.8, RP1-215K18.4, FAM187B, GPR15LG, GCNT1P4, RP1-154J13.3, RP11-21I4.2, ELOA3BP, DUXAP6, ACIN1, MYO1G, GPR6, OSBPL9P4,
COX6B1P6, OR2H4P, NELFB, FOXN3P1, FBRSL1, SPNS3, MROH2B, OPN4, RP11-146E13.5, RP4-583P15.15, OR6V1, HMG20B, IER2, OR2J2, OR51F5P, NUP210, AKR1C4, REXO1, OS9, CSAG4, RP11-598O8.1, ACAP1, JMJD7-PLA2G4B, CTSZ, ADAM24P,
HSD3BP5, RP11-1379J22.7, OR52J2P, RCSD1, FBXW5, SRRM2, NEUROD6, UBE2MP1, NIPSNAP1, RNF166, MAN2B1, CIC, PPP6R2, RP11-402P6.3, RP11-402P6.4, OR2L3, SLC12A9, SGSM3, OR10D1P, ZBTB7B, APCS, CSNK1G2, P2RY4, RP11-958N24.1, TRAPPC14
